# helicase activity (GO:0004386)

Organism: Caenorhabditis elegans
Source: WormEnrichr library GO Molecular Function AutoRIF Predicted zscore
Set type: genes predicted for the term from their co-expression with genes already linked to it

Genes (200):
npp-12, scc-1, F45F2.10, dock-11, him-1, rga-3, ZK688.5, C09D4.4, mlst-8, rev-3, rict-1, dgk-4, gex-3, ocrl-1, athp-2, pid-5, bath-34, dna-2, rde-1, dcaf-1, mre-11, C18H2.2, apc-17, mdt-17, bath-12,
wrn-1, cua-1, rrf-3, zim-3, lrg-1, R119.1, C28H8.3, R10H10.7, parg-1, ubr-5, tbcd-1, trr-1, hira-1, ztf-20, M116.5, C30G12.6, ecps-1, duo-3, athp-1, hum-2, vps-13A, prp-8, ced-5, mes-3, glp-1,
lin-49, npp-3, pole-1, K12D12.5, ssl-1, spd-5, dcr-1, adpr-1, scpr-1, polq-1, sep-1, Y57A10A.1, msh-2, set-5, clk-2, uba-2, smg-3, klp-19, heri-1, met-2, xpd-1, atl-1, wago-1, cmtr-1, gsox-1,
hrde-1, vps-8, phka-1, D1044.6, citk-2, ints-1, mask-1, F54B3.1, bath-7, ythc-2, npp-6, T16G12.6, bmk-1, cpsf-1, tra-2, ddx-19, rgr-1, mtk-1, rtel-1, duo-1, nmy-2, T26A5.2, gcn-2, msh-6, ddb-1,
pold-1, rpc-1, snpc-4, let-716, mip-2, C27F2.7, let-711, dhc-1, Y59A8B.21, B0511.12, fcd-2, aspm-1, atm-1, Y35H6.3, R11D1.1, msh-5, Y57A10A.4, ubr-1, ptc-1, picd-1, smgl-1, T23H2.3, htp-3, T24B8.7, isw-1,
rod-1, rad-50, hecd-1, npp-21, C50F2.2, herd-1, ubr-4, attf-3, nos-1, F26G1.1, pik-1, C28A5.1, K05C4.4, hcp-1, zyg-9, F54D10.4, smc-4, H05L14.2, psme-4, ego-1, rig-4, cyk-3, ints-2, coh-4, apc-1,
lex-1, Y119C1A.1, tpp-2, catp-6, morc-1, bath-11, K06B9.4, npp-15, rmh-1, scc-2, F54E12.2, ppm-1.D, Y79H2A.4, sin-3, sinh-1, par-4, btf-1, npp-14, Y53C10A.1, mel-28, scc-3, sftb-1, gon-4, nefr-1, vps-11,
T14B4.1, him-17, ani-1, cip-2A, K11H3.4, lin-13, depd-5, smc-6, smgl-2, Y56A3A.16, hrpk-2, toe-1, let-363, sas-1, znfx-1, Y37H2A.7, npp-10, bltp-2, mut-7, C32D5.10, elpc-1, R05D3.12, tim-1, F25G6.9, eel-1
